# Taf1a

Organism: Mus musculus
Source: miEAA, miRTarBase mature

microRNAs (9):
mmu-miR-3474, mmu-miR-3085-3p, mmu-miR-3087-3p, mmu-miR-3064-5p, mmu-miR-3110-5p, mmu-miR-3470b, mmu-miR-290a-5p, mmu-miR-292a-5p, mmu-miR-5125
